Gastrointestinal Infection
Homo sapiens, Harmonizome dataset DisGeNET Gene-Disease Associations

Link: https://www.disgenet.org/browser/0/1/0/C4082764
Set type: disease
Association: gene-disease associations curated from genetic association studies
Measurement: genetic association by data aggregation from genome-wide association and other genetic association studies

Genes (16):
ATG5 CLCN5 CXCR3 FBLN5 HBEGF IGFBP7 IL1B IL22 ITGAX ODC1 PADI4 PIGR PPP1R42 SNCA STAT4 TNFRSF13B
